Organism: Homo sapiens
Source: Harmonizome dataset HPO Gene-Disease Associations
Set type: phenotype
Association: gene-phenotype associations by mapping disease genes to disease phenotypes
Measurement: association by data aggregation

Genes (24):
CCBE1, CHD7, DKC1, ESCO2, FANCA, FANCC, FANCD2, FANCE, HRAS, KRAS, MNX1, PAX2, POR, PORCN, RBM10, RBM8A, RPL11, SALL4, SC5D, SEMA3E, SLX4, STRA6, TCTN3, THOC6

Gene list: horseshoe kidney
A connection of the right and left kidney by an isthmus of functioning renal parenchyma or fibrous tissue that crosses the midline. (Human Phenotype Ontology, HP_0000085)
Link: http://compbio.charite.de/hpoweb/showterm?id=HP:0000085
